Factor: TP53BP1 (tumor protein p53 binding protein 1) (part 4 of 6)
Species: Homo sapiens
Database: GTRD 20.06
Method: at least one ChIP-seq meta-cluster of the factor in the promoter, -1000 to +100 bp from the transcription start site

Bound genes, continued:
ISY1-RAB43, ISYNA1, ITCH, ITFG1, ITFG2, ITFG2-AS1, ITGA11, ITGA2, ITGA2B, ITGA3, ITGA5, ITGA6, ITGA7, ITGA9-AS1, ITGAE, ITGAV, ITGB1, ITGB1-DT, ITGB1BP1, ITGB3BP, ITGB4, ITGB5, ITGB8, ITGB8-AS1, ITGBL1,
ITK, ITLN2, ITM2A, ITM2B, ITPA, ITPK1, ITPKA, ITPKB, ITPKC, ITPR1, ITPR1-DT, ITPR2, ITPR3, ITPRID2, ITPRIP, ITPRIPL1, ITPRIPL2, ITSN1, ITSN2, IVD, IVNS1ABP, IWS1, IZUMO1, IZUMO2, IZUMO4,
JADE1, JADE2, JAG1, JAGN1, JAK1, JAK2, JAK3, JAKMIP1, JAKMIP1-DT, JAKMIP2, JAKMIP2-AS1, JAM3, JARID2, JARID2-AS1, JCAD, JDP2, JKAMP, JMJD1C, JMJD4, JMJD6, JMJD7, JMJD7-PLA2G4B, JMJD8, JMY, JOSD1,
JOSD2, JPT1, JPT2, JPX, JRK, JRKL, JSRP1, JTB, JTB-DT, JUN, JUNB, JUND, JUP, KANK1, KANK2, KANSL1, KANSL1-AS1, KANSL1L, KANSL2, KANSL3, KARS1, KAT14, KAT2A, KAT2B, KAT5,
KAT6A, KAT6B, KAT7, KAT8, KATNA1, KATNAL1, KATNAL2, KATNB1, KATNBL1, KATNIP, KAZALD1, KAZALD1-DT, KAZN, KBTBD11, KBTBD11-AS1, KBTBD11-OT1, KBTBD12, KBTBD2, KBTBD3, KBTBD4, KBTBD6, KBTBD6-DT, KBTBD8, KC6, KCMF1,
KCNA2, KCNA3, KCNA6-AS1, KCNAB1, KCNAB2, KCNAB3, KCNB2, KCNC1, KCNC3, KCND2, KCNE5, KCNG1, KCNG3, KCNH2, KCNH5, KCNH7, KCNH8, KCNIP2, KCNIP2-AS1, KCNIP4, KCNJ10, KCNJ11, KCNJ2, KCNJ2-AS1, KCNK1,
KCNK15, KCNK2, KCNK5, KCNMA1, KCNMB4, KCNN1, KCNN2, KCNN3, KCNQ1, KCNQ1OT1, KCNQ2, KCNQ4, KCNS1, KCNS3, KCNT2, KCTD10, KCTD11, KCTD12, KCTD13, KCTD14, KCTD15, KCTD16, KCTD17, KCTD18, KCTD19,
KCTD2, KCTD20, KCTD21, KCTD21-AS1, KCTD3, KCTD5, KCTD6, KCTD7, KCTD8, KCTD9, KDELR1, KDELR2, KDF1, KDM1A, KDM1B, KDM2A, KDM2B, KDM3A, KDM4A, KDM4B, KDM4C, KDM4D, KDM5A, KDM5B, KDM5C,
KDM6A, KDM6B, KDM7A, KDM7A-DT, KDM8, KDR, KDSR, KDSR-DT, KEAP1, KGD4, KHDC1, KHDC1-AS1, KHDC4, KHDRBS1, KHDRBS2, KHDRBS3, KHK, KHNYN, KHSRP, KIAA0040, KIAA0232, KIAA0319, KIAA0319L, KIAA0513, KIAA0586,
KIAA0753, KIAA0825, KIAA0930, KIAA1143, KIAA1191, KIAA1191P2, KIAA1328, KIAA1549, KIAA1586, KIAA1614, KIAA1671, KIAA1958, KIAA2013, KIDINS220, KIF11, KIF12, KIF13A, KIF13B, KIF14, KIF15, KIF16B, KIF17, KIF18A, KIF18B, KIF19,
KIF1A, KIF1B, KIF1C, KIF20A, KIF20B, KIF21A, KIF21B, KIF22, KIF23, KIF23-AS1, KIF27, KIF2A, KIF2C, KIF3A, KIF3B, KIF3C, KIF4A, KIF5A, KIF5B, KIF5C, KIF9, KIFAP3, KIFBP, KIFC1, KIFC2,
KIFC3, KIN, KIRREL1, KIT, KITLG, KIZ, KLC1, KLC2, KLC3, KLC4, KLF10, KLF11, KLF13, KLF15, KLF16, KLF2, KLF2-DT, KLF3, KLF4, KLF6, KLF7, KLHDC10, KLHDC2, KLHDC3, KLHDC4,
KLHDC7A, KLHDC8A, KLHDC8B, KLHDC9, KLHL11, KLHL12, KLHL13, KLHL14, KLHL17, KLHL18, KLHL2, KLHL20, KLHL21, KLHL22, KLHL24, KLHL25, KLHL26, KLHL27, KLHL28, KLHL3, KLHL31, KLHL32, KLHL35, KLHL36, KLHL4,
KLHL42, KLHL5, KLHL6, KLHL7, KLHL8, KLHL9, KLK10, KLK4, KLKB1, KLLN, KLRG1, KLRG2, KMT2A, KMT2B, KMT2C, KMT2D, KMT2E, KMT5A, KMT5B, KMT5C, KNL1, KNOP1, KNSTRN, KNTC1, KPNA1,
KPNA2, KPNA3, KPNA4, KPNA5, KPNA6, KPNB1, KPNB1-DT, KPTN, KRABD2, KRABD3, KRABD4, KRABD5, KRAS, KRCC1, KREMEN1, KRI1, KRIT1, KRR1, KRT10, KRT10-AS1, KRT15, KRT18, KRT18P55, KRT19, KRT8,
KRT8P12, KRTAP5-5, KRTCAP2, KRTCAP3, KSR1, KSR2, KTI12, KTN1, KTN1-AS1, KXD1, KYAT1, KYAT3, L1TD1, L2HGDH, L3HYPDH, L3MBTL1, L3MBTL2, L3MBTL3, LACC1, LACTB, LACTB2, LACTB2-AS1, LAD1, LAMA1, LAMA2,
LAMA4, LAMA5, LAMB1, LAMB2, LAMC1, LAMC2, LAMC3, LAMP1, LAMP2, LAMTOR1, LAMTOR2, LAMTOR3, LAMTOR4, LAMTOR5, LAMTOR5-AS1, LANCL1, LANCL2, LAP3, LAPTM4A, LAPTM4B, LARGE1, LARGE1-AS1, LARGE2, LARP1, LARP1B,
LARP4, LARP4B, LARP4B-DT, LARP6, LARP7, LARS1, LARS2, LAS1L, LASP1, LATS1, LATS2, LBH, LBHD1, LBR, LCA5, LCA5L, LCAT, LCDR, LCIIAR, LCK, LCLAT1, LCMT1, LCMT1-AS1, LCMT2, LCN2,
LCOR, LCORL, LCP1, LCTL, LDAF1, LDAH, LDB1, LDB2, LDHA, LDHB, LDHC, LDHD, LDLR, LDLRAD3, LDLRAP1, LDOC1, LEF1, LEF1-AS1, LEKR1, LEMD1, LEMD1-DT, LEMD2, LEMD3, LENG1, LENG8,
LENG8-AS1, LENG9, LEO1, LEPR, LEPROT, LEPROTL1, LERFS, LETM1, LETM2, LETMD1, LFNG, LGALS1, LGALS3, LGALS3BP, LGALS8, LGALSL, LGI2, LGI4, LGMN, LGR4, LGR5, LGR6, LHB, LHCGR, LHFPL1,
LHFPL2, LHFPL4, LHFPL6, LHPP, LHX4, LIAS, LIAT1, LIF-AS2, LIFR, LIFR-AS1, LIG1, LIG3, LIG4, LIMA1, LIMD1, LIMD2, LIMK1, LIMK2, LIMS1, LIMS2, LIN28A, LIN28B, LIN28B-AS1, LIN37, LIN52,
LIN54, LIN7B, LIN7C, LIN9, LINC-PINT, LINC00051, LINC00052, LINC00173, LINC00240, LINC00301, LINC00327, LINC00339, LINC00362, LINC00466, LINC00467, LINC00471, LINC00472, LINC00540, LINC00557, LINC00574, LINC00612, LINC00620, LINC00629, LINC00632, LINC00642,
LINC00648, LINC00652, LINC00662, LINC00665, LINC00667, LINC00680, LINC00698, LINC00853, LINC00857, LINC00858, LINC00863, LINC00869, LINC00877, LINC00886, LINC00910, LINC00926, LINC00933, LINC00937, LINC00939, LINC00941, LINC00954, LINC00960, LINC01003, LINC01011, LINC01012,
LINC01089, LINC01091, LINC01097, LINC01102, LINC01115, LINC01126, LINC01128, LINC01140, LINC01143, LINC01144, LINC01145, LINC01152, LINC01159, LINC01162, LINC01229, LINC01260, LINC01271, LINC01273, LINC01275, LINC01278, LINC01285, LINC01315, LINC01322, LINC01336, LINC01359,
LINC01376, LINC01409, LINC01410, LINC01414, LINC01431, LINC01460, LINC01465, LINC01471, LINC01482, LINC01503, LINC01547, LINC01551, LINC01558, LINC01569, LINC01572, LINC01607, LINC01614, LINC01623, LINC01635, LINC01664, LINC01686, LINC01703, LINC01730, LINC01770, LINC01775,
LINC01778, LINC01779, LINC01788, LINC01806, LINC01816, LINC01843, LINC01844, LINC01849, LINC01852, LINC01876, LINC01902, LINC01916, LINC01950, LINC01962, LINC01970, LINC01972, LINC01990, LINC02018, LINC02028, LINC02029, LINC02043, LINC02076, LINC02140, LINC02142, LINC02166,
LINC02175, LINC02179, LINC02192, LINC02202, LINC02236, LINC02249, LINC02259, LINC02280, LINC02282, LINC02288, LINC02321, LINC02325, LINC02352, LINC02356, LINC02453, LINC02482, LINC02506, LINC02525, LINC02552, LINC02569, LINC02572, LINC02609, LINC02610, LINC02614, LINC02633,
LINC02671, LINC02674, LINC02693, LINC02709, LINC02722, LINC02723, LINC02749, LINC02762, LINC02774, LINC02777, LINC02837, LINC02846, LINC02851, LINC02872, LINC02875, LINC02893, LINC02931, LINC02955, LINC02980, LINC02981, LINC02985, LINC02987, LINC03008, LINC03009, LINC03011,
LINC03014, LINC03015, LINC03021, LINC03051, LINC03053, LINC03065, LINC03100, LINC03126, LINC03143, LINC03146, LINC03235, LINGO1, LINS1, LIPA, LIPE, LIPG, LIPT1, LIPT2, LIPT2-AS1, LITAF, LITATS1, LIX1L, LIX1L-AS1, LL0XNC01-250H12.3, LLGL1,
LLGL2, LLPH, LLPH-DT, LMAN1, LMAN2, LMAN2L, LMBR1, LMBR1L, LMBRD1, LMBRD2, LMCD1, LMF1, LMF2, LMLN, LMNA, LMNB1, LMNB1-DT, LMNB2, LMNTD2, LMO1, LMO3, LMO4, LMO7, LMO7-AS1, LMOD1,
LMTK1, LMTK2, LMTK3, LNC-LBCS, LNCATV, LNCOC1, LNCPRESS1, LNCTAM34A, LNP1, LNPEP, LNPK, LNX1, LNX1-AS2, LNX2, LOC100130612, LOC100287498, LOC100287808, LOC100288590, LOC100288637, LOC100289230, LOC100419928, LOC100422398, LOC100422399, LOC100422497, LOC100505942,
LOC100506235, LOC100507053, LOC100507250, LOC100652758, LOC100996437, LOC100996660, LOC101926907, LOC101927495, LOC101927572, LOC101927608, LOC101927609, LOC101927687, LOC101927702, LOC101927708, LOC101927993, LOC101928053, LOC101928188, LOC101928450, LOC101928499, LOC101928796, LOC101929073, LOC101929270, LOC101929305, LOC101929408, LOC101929566,
LOC101929609, LOC102546299, LOC102723324, LOC102724023, LOC102724087, LOC102724159, LOC105274304, LOC105369147, LOC105369167, LOC105369728, LOC105369885, LOC105370103, LOC105370532, LOC105370670, LOC105370802, LOC105370921, LOC105370941, LOC105370947, LOC105370969, LOC105371062, LOC105371083, LOC105371430, LOC105371574, LOC105371899, LOC105372165,
LOC105372253, LOC105372295, LOC105372321, LOC105372430, LOC105372480, LOC105372705, LOC105373346, LOC105373888, LOC105373974, LOC105374971, LOC105376060, LOC105376805, LOC105376944, LOC105377134, LOC105377329, LOC105378798, LOC107984643, LOC107984851, LOC107984948, LOC107985020, LOC107985532, LOC107986277, LOC107986822, LOC112268411, LOC115308161,
LOC122526780, LOC124900193, LOC124900217, LOC124900275, LOC124900339, LOC124900372, LOC124900375, LOC124900430, LOC124900540, LOC124900557, LOC124900560, LOC124901355, LOC124901405, LOC124902108, LOC124902280, LOC124902453, LOC124902727, LOC124902769, LOC124902923, LOC124903031, LOC124903398, LOC124903629, LOC124903667, LOC124903670, LOC124903852,
LOC124903931, LOC124904039, LOC124904048, LOC124904154, LOC124904411, LOC124904522, LOC124904535, LOC124904544, LOC124904553, LOC124904613, LOC124904631, LOC124904634, LOC124904642, LOC124904695, LOC124904890, LOC124904917, LOC124905166, LOC124905258, LOC124906209, LOC124906712, LOC124906892, LOC124907725, LOC124908064, LOC124909376, LOC124909496,
LOC127814295, LOC345471, LOC389199, LOC400622, LOC403312, LOC642361, LOC646665, LOC729732, LOH12CR2, LONP1, LONP2, LONRF1, LOX, LOXL1, LOXL1-AS1, LOXL2, LPAR1, LPAR2, LPAR4, LPAR6, LPCAT1, LPCAT2, LPCAT3, LPCAT4, LPGAT1,
LPGAT1-AS1, LPIN1, LPIN2, LPIN3, LPP, LPP-AS2, LPXN, LRAT, LRATD1, LRBA, LRCH1, LRCH3, LRCH4, LRFN2, LRFN3, LRFN4, LRFN5, LRIF1, LRIG1, LRIG2, LRIG2-DT, LRIG3, LRIG3-DT, LRP1, LRP10,
LRP11, LRP1B, LRP2BP, LRP3, LRP4-AS1, LRP5, LRP6, LRP8, LRPAP1, LRPPRC, LRR1, LRRC1, LRRC10B, LRRC14, LRRC17, LRRC20, LRRC23, LRRC24, LRRC27, LRRC28, LRRC32, LRRC34, LRRC36, LRRC37A3, LRRC37A5P,
LRRC37B, LRRC3B, LRRC4, LRRC40, LRRC41, LRRC42, LRRC45, LRRC46, LRRC47, LRRC49, LRRC4C, LRRC51, LRRC57, LRRC58, LRRC59, LRRC63, LRRC7, LRRC74B, LRRC75B, LRRC78P, LRRC8A, LRRC8B, LRRC8C, LRRC8C-DT, LRRC8D,
LRRC8E, LRRC9, LRRCC1, LRRD1, LRRFIP1, LRRFIP2, LRRIQ1, LRRIQ3, LRRK2, LRRN1, LRRN2, LRRN3, LRRTM1, LRRTM3, LRRTM4, LRSAM1, LRWD1, LSAMP, LSG1, LSM1, LSM10, LSM11, LSM12, LSM14A, LSM14B,
LSM2, LSM3, LSM4, LSM5, LSM6, LSM7, LSM8, LSP1P4, LSR, LSS, LTA4H, LTAP1, LTBP1, LTBP2, LTBP3, LTBP4, LTBR, LTN1, LTO1, LTV1, LUC7L, LUC7L2, LUC7L3, LURAP1, LUZP1,
LUZP2, LXN, LY6E, LY6G5C, LY6S-AS1, LY75, LY75-CD302, LYAR, LYN, LYNX1, LYPD1, LYPD5, LYPD6, LYPLA1, LYPLA2, LYPLAL1, LYPLAL1-DT, LYRM1, LYRM2, LYRM4, LYRM7, LYRM9, LYSET, LYSMD1, LYSMD2,
LYSMD3, LYSMD4, LYST, LZIC, LZTFL1, LZTR1, LZTS1, LZTS2, LZTS3, M1AP, M6PR, MACF1, MACIR, MACO1, MACROD1, MACROD2, MACROH2A1, MACROH2A2, MAD1L1, MAD2L1, MAD2L1BP, MAD2L2, MADCAM1, MADD, MAEA,
MAEL, MAF, MAF1, MAFA, MAFB, MAFF, MAFG, MAFK, MAFTRR, MAGED1, MAGED2, MAGEF1, MAGEH1, MAGEL2, MAGI1, MAGI2, MAGI2-AS3, MAGI3, MAGIX, MAGOHB, MAGT1, MAHAC, MAIP1, MAK, MAK16,
MAL2, MALAT1, MALRD1, MALSU1, MALT1, MAMDC4, MAML1, MAML3, MAMLD1, MAMSTR, MAN1A1, MAN1A2, MAN1B1, MAN1B1-DT, MAN1C1, MAN2A1, MAN2A2, MAN2B1, MAN2B2, MAN2C1, MANBA, MANBAL, MANEA, MANEA-DT, MANEAL,
MANF, MANSC1, MAOA, MAP1A, MAP1B, MAP1LC3A, MAP1LC3B, MAP1S, MAP2, MAP2K1, MAP2K2, MAP2K3, MAP2K4, MAP2K4P1, MAP2K5, MAP2K5-DT, MAP2K6, MAP2K7, MAP3K1, MAP3K10, MAP3K11, MAP3K12, MAP3K13, MAP3K14, MAP3K2,
MAP3K2-DT, MAP3K20, MAP3K21, MAP3K3, MAP3K4, MAP3K4-AS1, MAP3K6, MAP3K7, MAP3K8, MAP3K9, MAP3K9-DT, MAP4, MAP4K1, MAP4K1-AS1, MAP4K2, MAP4K3, MAP4K3-DT, MAP4K4, MAP4K5, MAP6, MAP6D1, MAP7D1, MAP9, MAPDA, MAPK1,
MAPK10, MAPK11, MAPK12, MAPK13, MAPK14, MAPK1IP1L, MAPK3, MAPK4, MAPK6, MAPK6-DT, MAPK7, MAPK8, MAPK8IP3, MAPK9, MAPK9-DT, MAPKAP1, MAPKAPK3, MAPKAPK5, MAPKAPK5-AS1, MAPKBP1, MAPRE2, MAPRE3, MAPT, MARCHF10, MARCHF10-AS1,
MARCHF2, MARCHF3, MARCHF5, MARCHF6, MARCHF6-DT, MARCHF7, MARCHF8, MARCKS, MARF1, MARK1, MARK2, MARK3, MARK4, MARS1, MARS2, MARVELD1, MARVELD2, MARVELD3, MASCRNA, MASP1, MAST1, MAST2, MAST4, MASTL, MAT2A,
MAT2B, MATCAP1, MATCAP2, MATR3, MAU2, MAVS, MAX, MAZ, MB21D2, MBD1, MBD2, MBD3, MBD3L1, MBD4, MBD5, MBD6, MBIP, MBL1P, MBLAC1, MBLAC2, MBNL1, MBNL1-AS1, MBNL2, MBNL3, MBOAT1,
MBOAT2, MBOAT7, MBP, MBTD1, MBTPS1, MBTPS2, MC1R, MC5R, MCAM, MCAT, MCC, MCCC1, MCCC2, MCEE, MCF2, MCF2L, MCF2L2, MCFD2, MCL1, MCM10, MCM2, MCM3, MCM3AP, MCM3AP-AS1, MCM4,
MCM5, MCM6, MCM7, MCM8, MCM8-AS1, MCM9, MCMBP, MCMDC2, MCOLN1, MCPH1, MCPH1-DT, MCRIP1, MCRIP2, MCRS1, MCTP2, MCTS1, MCTS2, MCU, MCUB, MCUR1, MDC1, MDFIC, MDGA1, MDGA2, MDH1,
MDH1B, MDH2, MDK, MDM2, MDM4, MDN1, MDP1, ME1, ME2, ME3, MEA1, MEAF6, MEAK7, MECP2, MECR, MED1, MED10, MED12, MED12L, MED13, MED13L, MED14, MED15, MED16, MED17,
MED18, MED19, MED20, MED21, MED22, MED23, MED24, MED25, MED26, MED27, MED28, MED28-DT, MED29, MED30, MED31, MED4, MED6, MED7, MED8, MED9, MEF2A, MEF2C, MEF2C-AS1, MEF2C-AS2, MEF2D,
MEGF10, MEGF6, MEGF8, MEGF9, MEIG1, MEIS1, MEIS2, MEIS3, MELK, MELTF, MEMO1, MEMO1P4, MEN1, MEPCE, MERTK, MESD, MESP1, MEST, MET, METAP1, METAP1D, METAP2, Metazoa_SRP, METRN, METRNL,
METTL1, METTL13, METTL14, METTL14-DT, METTL15, METTL16, METTL17, METTL18, METTL21A, METTL22, METTL23, METTL24, METTL25, METTL25B, METTL26, METTL27, METTL2A, METTL2B, METTL3, METTL4, METTL5, METTL6, METTL8, METTL9, MEX3A,
MEX3B, MEX3C, MEX3D, MFAP2, MFAP3, MFF, MFF-DT, MFGE8, MFHAS1, MFN1, MFN2, MFSD1, MFSD11, MFSD12, MFSD2A, MFSD8, MGA, MGAT1, MGAT2, MGAT4A, MGAT4B, MGAT5, MGAT5B, MGC16275, MGME1,
MGMT, MGRN1, MGST1, MGST3, MHENCR, MIA2, MIA2-AS1, MIA3, MIAT, MIATNB, MIB1, MIB2, MICA, MICAL1, MICAL3, MICALL1, MICALL2, MICB, MICOS10, MICOS10-DT, MICOS13, MICU1, MICU2, MICU3, MID1,
MID1IP1, MID2, MIDEAS, MIDEAS-AS1, MIDN, MIEF1, MIEF2, MIEN1, MIER1, MIER2, MIER3, MIF, MIF4GD, MIF4GD-DT, MIGA1, MIGA2, MIIP, MILIP, MIMS1, MIMS2, MIMT1, MINCR, MINDY1, MINDY2, MINDY2-DT,
MINDY3, MINDY4, MINK1, MINPP1, MIOS, MIPEP, MIPEPP3, MIPOL1, MIR100HG, MIR124-1HG, MIR124-2HG, MIR124-3, MIR125B1, MIR1289-1, MIR129-2, MIR1302-3, MIR130AHG, MIR148A, MIR152, MIR153-1, MIR1538, MIR155HG, MIR17HG, MIR181A2HG, MIR191,
MIR1915, MIR1915HG, MIR193A, MIR199A2, MIR205HG, MIR210, MIR210HG, MIR2113HG, MIR219A1, MIR219A2HG, MIR219B, MIR22HG, MIR25, MIR301B, MIR302A, MIR302C, MIR302CHG, MIR302D, MIR3124, MIR3143, MIR3153, MIR3178, MIR3181, MIR3188, MIR3189,
MIR3190, MIR3193, MIR3199-2, MIR31HG, MIR320A, MIR345, MIR34B, MIR34C, MIR3613, MIR3659HG, MIR3661, MIR3665, MIR367, MIR3678, MIR378D2HG, MIR3912, MIR3913-1, MIR3928, MIR3936HG, MIR3939, MIR4258, MIR4259, MIR4307HG, MIR4323, MIR4449,
MIR4453HG, MIR4456, MIR4466, MIR4470, MIR4477A, MIR4479, MIR4482, MIR4487, MIR4488, MIR4492, MIR4497, MIR4500HG, MIR4512, MIR4515, MIR4519, MIR4520-2, MIR4522, MIR4525, MIR4530, MIR4536-1, MIR4638, MIR4665, MIR4674, MIR4710, MIR4716,
MIR4727, MIR4733, MIR4754, MIR4757, MIR4767, MIR4787, MIR4795, MIR4999, MIR5087, MIR5091, MIR5188, MIR548AL, MIR548AW, MIR5588, MIR5695, MIR5696, MIR5700, MIR574, MIR6089, MIR6090, MIR616, MIR638, MIR6737, MIR6781, MIR6790,
MIR6853, MIR6868, MIR6885, MIR7-3HG, MIR7155, MIR760, MIR762, MIR762HG, MIR7845, MIR9-1HG, MIR9-3HG, MIR933, MIR99AHG, MIRLET7I, MIRLET7IHG, MIS12, MIS18A, MIS18BP1, MISFA, MISO1, MISP3, MITD1, MITF, MIX23, MKI67,
MKKS, MKLN1, MKLN1-AS, MKNK1, MKNK2, MKRN1, MKRN2, MKRN3, MKRN4P, MKS1, MLC1, MLEC, MLF1, MLF1-DT, MLF2, MLH1, MLH3, MLLT1, MLLT10, MLLT3, MLLT6, MLPH, MLST8, MLX, MLXIP,
MLXIPL, MLYCD, MMAB, MMACHC, MMADHC, MMD, MMP11, MMP14, MMP16, MMP17, MMP2, MMP24OS, MMP25, MMRN2, MMS19, MMS22L, MMUT, MN1, MNAT1, MND1, MNMIP1, MNT, MOAP1, MOB1A, MOB1B,
MOB3A, MOB3B, MOB3C, MOB4, MOCOS, MOCS1, MOCS2, MOCS2-DT, MOCS3, MOGAT1, MOGS, MON1A, MON1B, MON2, MORC2, MORC3, MORC4, MORF4L1, MORF4L2, MORN2, MORN3, MORN4, MORN5, MOSMO, MOSPD1,
MOSPD2, MOSPD3, MOV10, MOXD1, MPC1, MPC2, MPDU1, MPDU1-AS1, MPDZ, MPG, MPHOSPH10, MPHOSPH6, MPHOSPH8, MPHOSPH9, MPI, MPIG6B, MPLKIP, MPND, MPP1, MPP2, MPP3, MPPE1, MPPED2, MPRIP, MPST,
MPV17, MPV17L, MPV17L2, MPZ, MPZL1, MRAP2, MRAS, MRC2, MRE11, MRFAP1, MRFAP1L1, MRFAP1L2, MRGBP, MRI1, MRM1, MRM2, MRM3, MRNIP, MRNIP-DT, MRO, MROH1, MROH6, MROH8, MRPL1, MRPL10,
MRPL11, MRPL12, MRPL13, MRPL14, MRPL15, MRPL16, MRPL17, MRPL18, MRPL2, MRPL20, MRPL20-AS1, MRPL21, MRPL22, MRPL24, MRPL27, MRPL28, MRPL3, MRPL30, MRPL32, MRPL33, MRPL34, MRPL35, MRPL36, MRPL37, MRPL38,
MRPL39, MRPL4, MRPL40, MRPL42, MRPL43, MRPL44, MRPL45, MRPL46, MRPL47, MRPL48, MRPL49, MRPL50, MRPL51, MRPL52, MRPL53, MRPL54, MRPL55, MRPL57, MRPL58, MRPL9, MRPS10, MRPS11, MRPS12, MRPS14, MRPS15,
MRPS16, MRPS17, MRPS18A, MRPS18B, MRPS18C, MRPS2, MRPS21, MRPS22, MRPS23, MRPS24, MRPS25, MRPS26, MRPS27, MRPS28, MRPS30, MRPS30-DT, MRPS31, MRPS31P5, MRPS33, MRPS34, MRPS35, MRPS5, MRPS6, MRPS7, MRPS9,
MRRF, MRS2, MRTFA, MRTFB, MRTO4, MSANTD2, MSANTD2-AS1, MSANTD3, MSANTD4, MSC, MSC-AS1, MSH2, MSH3, MSH4, MSH5, MSH5-SAPCD1, MSH6, MSI1, MSI2, MSL1, MSL2, MSL3, MSL3P1, MSMO1, MSMP,
MSN, MSRA, MSRB1, MSRB2, MSRB3, MST1, MST1R, MSTO1, MSX1, MT-CYB, MT-ND1, MT-ND3, MT-ND4, MT-ND4L, MT-RNR1, MT-TF, MT-TH, MT-TL1, MT-TL2, MT-TR, MT-TS2, MT1E, MT1X, MT2A, MTA1,
MTA1-DT, MTA2, MTA3, MTAP, MTARC1, MTARC2, MTBP, MTCH1, MTCH2, MTCL1, MTCL2, MTCL3, MTCO3P12, MTCP1, MTDH, MTERF1, MTERF2, MTERF3, MTERF4, MTF1, MTF2, MTFMT, MTFP1, MTFR1, MTFR1L,
MTFR2, MTG1, MTG2, MTHFD1, MTHFD1L, MTHFD2, MTHFD2L, MTHFR, MTHFS, MTHFSD, MTIF2, MTIF3, MTLN, MTM1, MTMR10, MTMR12, MTMR14, MTMR2, MTMR3, MTMR4, MTMR7, MTMR8, MTMR9, MTNAP1, MTND5P11,
MTO1, MTOR, MTPAP, MTPN, MTR, MTRES1, MTREX, MTRF1, MTRF1L, MTRFR, MTRR, MTSS1, MTSS2, MTTP, MTURN, MTUS1, MTUS1-DT, MTX1, MTX2, MTX3, MUC1, MUC12, MUC3A, MUL1, MUS81,
MUTYH, MVB12A, MVB12B, MVD, MVK, MVP, MX1, MX2, MXD1, MXD3, MXD4, MXI1, MXRA5, MXRA7, MXRA8, MYADM, MYB, MYBBP1A, MYBL1, MYBL2, MYC, MYCBP, MYCBP2, MYCBP2-AS1, MYCBPAP,
MYCL, MYCN, MYCNOS, MYD88, MYDGF, MYEF2, MYG1, MYH10, MYH14, MYH7B, MYH9, MYH9-DT, MYL11, MYL12-AS1, MYL12A, MYL12B, MYL5, MYL6, MYL6B, MYL6B-AS1, MYLIP, MYLK, MYNN, MYO10, MYO15A,
MYO18A, MYO19, MYO1B, MYO1C, MYO1D, MYO1E, MYO3A, MYO5A, MYO5B, MYO5C, MYO6, MYO9A, MYO9B, MYOCD, MYOF, MYORG, MYOZ3, MYPOP, MYRF, MYSM1, MYT1L, MYZAP, MZB1, MZF1, MZT1,
MZT2A, MZT2B, N4BP1, N4BP2, N4BP2L1, N4BP2L2, N4BP3, NAA10, NAA15, NAA16, NAA20, NAA25, NAA30, NAA35, NAA38, NAA40, NAA50P2, NAA60, NAA80, NAAA, NAALAD2, NAALADL2, NAB1, NAB1P1, NAB2,
NABP1, NABP2, NACA, NACA4P, NACC1, NACC2, NADK, NADK2, NADSYN1, NAE1, NAF1, NAGA, NAGK, NAGLU, NAGPA, NAIF1, NALF2, NALT1, NAMPT, NAMPT-AS1, NANOG, NANOS1, NANP, NANS, NAP1L1,
NAP1L2, NAP1L3, NAP1L4, NAPA, NAPB, NAPEPLD, NAPG, NAPRT, NARF, NARF-AS2, NARS1, NARS2, NASP, NAT1, NAT10, NAT14, NAT16, NAT9, NATD1, NAV1, NAV2, NAXD, NAXE, NBAS, NBDY,
NBEA, NBEAL1, NBEAL2, NBN, NBPF1, NBPF11, NBPF12, NBPF14, NBPF15, NBPF19, NBPF25P, NBPF26, NBPF3, NBPF9, NBR1, NBR2, NCALD, NCAN, NCAPD2, NCAPD3, NCAPG, NCAPG2, NCAPH, NCAPH2, NCBP1,
NCBP2, NCBP2AS2, NCBP3, NCDN, NCEH1, NCK1, NCK1-DT, NCK2, NCKAP1, NCKAP5, NCKAP5L, NCKIPSD, NCLN, NCOA1, NCOA2, NCOA3, NCOA4, NCOA5, NCOA6, NCOA7, NCOR1, NCOR2, NCSTN, NDC80, NDE1,
NDEL1, NDFIP1, NDFIP2, NDFIP2-AS1, NDNF, NDOR1, NDP, NDRG1, NDRG2, NDRG3, NDRG4, NDST1, NDST2, NDST3, NDUFA10, NDUFA11, NDUFA12, NDUFA13, NDUFA2, NDUFA3, NDUFA5, NDUFA6, NDUFA6-DT, NDUFA7, NDUFA8,
NDUFA9, NDUFAB1, NDUFAF1, NDUFAF2, NDUFAF3, NDUFAF4, NDUFAF5, NDUFAF6, NDUFAF7, NDUFAF8, NDUFB1, NDUFB10, NDUFB11, NDUFB2, NDUFB3, NDUFB4, NDUFB5, NDUFB6, NDUFB7, NDUFB8, NDUFB9, NDUFC1, NDUFC2, NDUFC2-KCTD14, NDUFS1,
NDUFS2, NDUFS3, NDUFS4, NDUFS5, NDUFS6, NDUFS7, NDUFS8, NDUFV2, NDUFV2-AS1, NDUFV3, NEAT1, NEBL, NECAB3, NECAP1, NECAP2, NECTIN1, NECTIN2, NECTIN3, NEDD1, NEDD4, NEDD4L, NEDD9, NEFH, NEFL, NEFM,
NEGR1, NEIL1, NEIL2, NEIL3, NEK1, NEK11, NEK2, NEK2-DT, NEK3, NEK4, NEK6, NEK7, NEK8, NEK9, NELFA, NELFB, NELFCD, NELFE, NELL2, NEMF, NEMP1, NEMP2, NEMP2-DT, NENF, NEO1,
NEPRO-AS1, NES, NET1, NETO1, NETO2, NEU1, NEU3, NEURL1B, NEURL2, NEURL4, NEUROD4, NEXN, NF1, NF2, NFASC, NFAT5, NFATC1, NFATC2IP, NFATC3, NFATC4, NFE2, NFE2L1, NFE2L1-DT, NFE2L2, NFE2L3,
NFIA, NFIA-AS2, NFIB, NFIC, NFIL3, NFKB1, NFKB2, NFKBIA, NFKBIB, NFKBID, NFKBIE, NFKBIL1, NFKBIZ, NFRKB, NFS1, NFU1, NFX1, NFXL1, NFYA, NFYB, NFYC, NGDN, NGEF, NGF, NGFR,
NGLY1, NGRN, NHEJ1, NHERF1, NHLRC1, NHLRC2, NHLRC3, NHLRC4, NHP2, NHS, NHSL1, NHSL2, NHSL3, NIBAN1, NIBAN2, NIBAN3, NICN1, NICOL1, NID1, NID2, NIF3L1, NIFK, NIFK-AS1, NIN, NINJ1,
NINJ2-AS1, NINL, NIP7, NIPA1, NIPA2, NIPAL1, NIPAL2, NIPBL, NIPSNAP1, NIPSNAP2, NIPSNAP3A, NIPSNAP3B, NISCH, NIT1, NIT2, NKAIN1, NKAIN2, NKAIN3, NKAIN4, NKAPD1, NKAPP1, NKD1, NKD2, NKILA, NKIRAS1,
NKIRAS2, NKRF, NKTR, NKX1-2, NKX3-1, NLE1, NLGN1, NLGN2, NLGN3, NLGN4X, NLK, NLN, NLRC5, NLRP14, NLRX1, NMB, NMD3, NME1, NME1-NME2, NME2, NME4, NME6, NME7, NME9, NMNAT1,
NMNAT3, NMRAL1, NMRK1, NMRK2, NMT1, NMT2, NMU, NNAT, NNMT, NNT, NOA1, NOAZFP, NOB1, NOC2L, NOC3L, NOC4L, NOCT, NOD1, NOD2, NOL10, NOL11, NOL12, NOL3, NOL4, NOL4L,
NOL6, NOL7, NOL8, NOL9, NOLC1, NOM1, NOMO2, NOMO3, NONO, NOP10, NOP14, NOP16, NOP2, NOP53, NOP56, NOP58, NOP9, NOPCHAP1, NORAD, NOS1AP, NOSIP, NOTCH1, NOTCH2, NOTCH2NLA, NOTCH3,
NOVA1, NOVA1-DT, NOVA2, NOX4, NOXA1, NOXO1, NPAS1, NPAS3, NPAT, NPB, NPC1, NPC2, NPEPPS, NPEPPSP1, NPHP1, NPHP3, NPHP3-ACAD11, NPHP3-AS1, NPHP4, NPHS1, NPIPB2, NPL, NPLOC4, NPM1, NPM3,
NPPC, NPR1, NPRL2, NPRL3, NPTN, NPTX2, NPTXR, NPW, NPY1R, NQO1, NQO1-DT, NQO2, NQO2-AS1, NR1D1, NR1D2, NR1H2, NR1H3, NR2C1, NR2C2, NR2C2AP, NR2F1, NR2F1-AS1, NR2F2, NR3C1, NR3C2,
NR4A1, NR4A2, NR4A3, NR6A1, NRARP, NRAV, NRBF2, NRBP1, NRBP2, NRCAM, NRDC, NRDE2, NREP, NRF1, NRG1, NRG2, NRG3, NRG4, NRGN, NRIP1, NRIP3, NRIP3-DT, NRL, NRM, NRN1L,
NRP1, NRP2, NRROS, NRSN2, NRSN2-AS1, NRXN1, NRXN1-DT, NRXN2, NRXN3, NSA2, NSD1, NSD2, NSD3, NSDHL, NSFL1C, NSG1, NSL1, NSMAF, NSMCE1, NSMCE1-DT, NSMCE2, NSMCE3, NSMCE4A, NSMF, NSRP1,
NSUN2, NSUN3, NSUN4, NSUN5, NSUN6, NSUN7, NT5C, NT5C2, NT5C3A, NT5C3B, NT5DC1, NT5DC2, NT5DC3, NT5E, NT5M, NTAN1, NTAQ1, NTF3, NTF4, NTHL1, NTM, NTMT1, NTN1, NTN4, NTNG2,
NTPCR, NTRK3, NUAK1, NUAK2, NUB1, NUBP1, NUBP2, NUBPL, NUCB2, NUCKS1, NUCLEOLIN, NUDC, NUDCD1, NUDCD2, NUDCD3, NUDT1, NUDT10, NUDT11, NUDT12, NUDT13, NUDT14, NUDT16, NUDT16-DT, NUDT16L1, NUDT16L2P,
NUDT17, NUDT18, NUDT19, NUDT2, NUDT21, NUDT22, NUDT3, NUDT4, NUDT5, NUDT6, NUDT7, NUDT8, NUDT9, NUF2, NUFIP1, NUFIP2, NUMA1, NUMBL, NUP107, NUP133, NUP153, NUP155, NUP160, NUP188, NUP205,
NUP210, NUP214, NUP35, NUP37, NUP42, NUP43, NUP50, NUP50-DT, NUP54, NUP58, NUP62, NUP62CL, NUP85, NUP88, NUP93, NUP93-DT, NUP98, NUPR1, NUS1, NUSAP1, NUTF2, NUTM1, NUTM2A-AS1, NUTM2B-AS1, NVL,
NXF1, NXN, NXNL2, NXPE3, NXT1, NXT2, NYAP1, OAF, OARD1, OAS3, OAT, OAZ1, OAZ2, OAZ3, OBI1, OBI1-AS1, OBSCN-AS1, OBSL1, OCEL1, OCIAD1, OCIAD2, OCLN, OCRL, ODAD1, ODAD2,
ODAD3, ODAD4, ODC1, ODF2, ODF2L, ODR4, OFD1, OGA, OGDH, OGDHL, OGFOD1, OGFOD2, OGFOD3, OGFR, OGFRL1, OGG1, OGT, OIP5, OIP5-AS1, OLA1, OLFM1, OLFM2, OLFM3, OLFML2A, OLFML2B,
OLFML3, OLIG1, OLMALINC, OMA1, ONECUT2, OPA1, OPA3, OPCML, OPHN1, OPLAH, OPN3, OPRD1, OPRL1, OPTN, OR7E12P, ORAI1, ORAI2, ORAI3, ORC1, ORC2, ORC3, ORC4, ORC5, ORC6, ORMDL1,
ORMDL2, ORMDL3, OS9, OSBP, OSBP2, OSBPL10, OSBPL11, OSBPL1A, OSBPL3, OSBPL6, OSBPL7, OSBPL8, OSBPL9, OSCAR, OSCP1, OSER1, OSER1-DT, OSGEP, OSGEPL1, OSGEPL1-AS1, OSGIN2, OSMR, OSR1, OSR2, OST4,
OSTC, OSTF1, OSTM1, OTOG, OTUB1, OTUB2, OTUD1, OTUD3, OTUD4, OTUD5, OTUD6B, OTUD6B-AS1, OTUD7A, OTUD7B, OTULIN, OTULIN-DT, OTULINL, OTX2, OVOL2, OVOS2P, OXA1L, OXA1L-DT, OXCT1, OXCT2P1, OXLD1,
OXNAD1, OXR1, OXSM, OXSR1, P2RX4, P2RX6, P3H1, P3H2, P3H2-AS1, P3H3, P3H4, P4HA1, P4HA2, P4HA3, P4HB, P4HTM, PA2G4, PAAF1, PABIR1, PABIR2, PABIR3, PABPC1, PABPC1L, PABPC4, PABPC4L,
PABPC5, PABPC5-AS1, PABPN1, PACC1, PACRG, PACRGL, PACS1, PACS2, PACSIN1, PACSIN2, PACSIN3, PADI2, PADI3, PADI4, PAF1, PAFAH1B1, PAFAH1B2, PAFAH1B3, PAFAH2, PAG1, PAH, PAICS, PAIP1, PAIP2, PAIP2B,
PAK1, PAK1IP1, PAK2, PAK3, PAK4, PAK5, PALB2, PALD1, PALLD, PALM2, PALM2AKAP2, PALMD, PALS1, PALS2, PAM, PAM16, PAMR1, PAN2, PAN3, PANK1, PANK1-AS1, PANK2, PANK3, PANK4, PANX1,
PANX2, PAOX, PAPOLA, PAPOLG, PAPSS1, PAPSS2, PAQR3, PAQR4, PAQR8, PAQR9, PAQR9-AS1, PARAIL, PARD3, PARD3B, PARD6A, PARD6B, PARD6G, PARG, PARGP1, PARK7, PARL, PARN, PARP1, PARP10, PARP11,
PARP12, PARP14, PARP15, PARP16, PARP2, PARP3, PARP4, PARP6, PARP8, PARP9, PARPBP, PARS2, PARVB, PASK, PATJ, PATL1, PATL1-DT, PATL2, PATZ1, PAWR, PAWRP1, PAX3, PAX6, PAX8, PAXBP1,
PAXBP1-AS1, PAXIP1, PAXIP1-DT, PBDC1, PBK, PBLD, PBRM1, PBX1, PBX2, PBX3, PBX4, PBXIP1, PC, PCAT7, PCBD1, PCBD2, PCBP1, PCBP1-AS1, PCBP2, PCBP3, PCBP4, PCCA, PCCB, PCDH10, PCDH10-DT
